Organism: Homo sapiens
Source: Harmonizome dataset GO Biological Process Annotations
Set type: biological process
Association: gene-biological process associations from curated gene annotations
Measurement: association by literature curation

Genes (7):
- UAP1 (UDP-N-acetylglucosamine pyrophosphorylase 1)
- GFPT2 (glutamine--fructose-6-phosphate transaminase 2)
- GFPT1 (glutamine--fructose-6-phosphate transaminase 1)
- GNPNAT1 (glucosamine-phosphate N-acetyltransferase 1)
- PGM3 (phosphoglucomutase 3)
- NANP (N-acetylneuraminic acid phosphatase)
- GNE (glucosamine (UDP-N-acetyl)-2-epimerase/N-acetylmannosamine kinase)

Gene set: amino sugar biosynthetic process
The chemical reactions and pathways resulting in the formation of any amino sugar, sugars containing an amino group in place of a hydroxyl group. (Gene Ontology, GO_0046349)
Link: http://amigo.geneontology.org/amigo/term/GO:0046349
